Organism: Homo sapiens
Source: MSigDB 2026.2.Hs, GO biological process

Members (235):
OGT, PRSS22, GZMK, TNP1, IMMP2L, ADAM8, CHAC1, REN, CTSG, PRSS8, CASP1, CPE, LRRK2, SERPINE2, SEC11A, FXN, FURIN, SLC30A8, GSK3B, KLK2, NLRC4, DDI2, TM2D3, TLL1, CUZD1,
HJV, FGA, KLK1, PIDD1, ENPEP, PRSS3, MME, PMPCA, OMA1, CORIN, CMA1, MYRF, NCSTN, ENO1, CASP4, SNX12, PRNP, F7, SPCS2, ANXA2, TMPRSS13, HP, PCSK9, MAFB, HPR,
ASTL, TMPRSS12, ATG4C, TMPRSS11F, BCHE, TMPRSS11A, CFI, MYRFL, CTSL, MAGEA3, STOML2, FGB, SEC11C, SPCS1, NLRP7, F5, XPNPEP3, PRSS37, SCG5, TNP2, RBX1, MASP2, APH1A, S100A10, THBS1,
THBD, TMPRSS7, PCSK1N, ACP4, MMP16, PSENEN, KLK3, DPP4, CPM, APOH, PLAUR, F10, C1S, CLN3, CASP9, ECE1, SPCS3, F11, SERPINF2, MMP14, SUFU, SHH, PCSK5, PTCH1, MMEL1,
PREP, FAM111A, P4HB, USP17L2, HPN, ADAM19, SPG7, RUNX1, PRCP, MBOAT4, TMPRSS11E, YME1L1, CASP3, SRGN, CASP2, ANPEP, TMPRSS11D, MEP1A, PRSS55, TMEM98, F2, PGK1, ACE, ATP23, PCSK2,
CTSH, VSIR, BACE1, HTRA2, ECE2, RHBDD1, ACE2, ATG4A, ATG4B, KEL, CFD, TMPRSS4, ADAMTS3, GGT1, ADAM9, PIK3C3, TMPRSS15, YIPF5, DHH, PARP1, TMPRSS3, CPZ, PCSK4, TYSND1, SPRTN,
APH1B, MBTPS1, BACE2, ZMPSTE24, BMP1, CTSZ, SERPINE1, ATG4D, METAP2, ST14, RNF139, TMPRSS11B, F12, ANXA2P2, PLAU, F8, MASP1, BTRC, KLK6, BAG2, CASP8, F3, IMMP1L, PISD, FGG,
SDE2, RCE1, IHH, TMPRSS2, ACTMAP, PLA2G7, TMPRSS5, ADAM10, PSEN2, ANGPTL8, PLAT, GSN, GAS1, NKD2, CPD, C1RL, ATP6AP2, MYH9, TMPRSS6, ADAM17, HGFAC, CLEC3B, PCSK6, MDM2, PLGRKT,
PRSS12, MIPEP, CAPN2, PRSS27, HPSE, PSEN1, PCSK1, C1R, CCBE1, PARL, CASP6, PHEX, PCSK7, AFG3L2, ECEL1, CTSS, ASPRV1, ERO1B, CPA3, MELTF, TLL2, ADAMTS13, MIR152, CPN1, SLC30A5,
TMPRSS9, CSTL1, LONP2, PRSS50, LGMN, F9, PMPCB, PRSS41, KLKB1, PRSS51

Gene list: GOBP_PROTEIN_PROCESSING
protein processing
Exact source: GO:0016485
